Transcription factor: ZSCAN9 (zinc finger and SCAN domain containing 9)
Species: Homo sapiens
Database: ChEA3 tissue library, osteoblast
Content: genes co-expressed with the factor in samples of this tissue

Co-expressed genes (300):
VCPKMT, ZNF202, SS18L1, OTUD6B, AMMECR1L, CDC42SE1, RP11-561B11.2, SHTN1, PRP4K, PPP1R15B, TSTD2, ZNF416, RANBP6, ADAT2, SLC7A6, FAN1, CCNT2, TDG, ZNF561, ZFP69B, RNF121, CSRNP2, BTN2A3P, ZSCAN32, EXOG,
TIA1, ELP1, PDLIM7, MARS1, NEK3, ZC3H7A, TRIM62, GPR107, SGPL1, ZNF418, C10orf88, AADAT, PPP2R2A, USP14, ADCY10P1, LRRC39, TRAF5, TLCD4-RWDD3, SEPTIN2, LYSMD1, PGM3, MSL3, XBP1, YTHDF2, PABPC4L,
EDIL3, ANKRD52, ACTN1, LL0XNC01-116E7.1, OXSR1, MCTS2, PRPF39, TNFAIP1, CALM2, INTS6L, PHLDB2, ZNF354A, ATAT1, EXTL2, ZNF146, ZNF112, RPL23P2, RAP1GDS1, NR2C1, RP11-456N14.6, SEC14L1, ZNF77, SUPT20H, OTUD4, PITPNB,
RP11-366M4.11, ARGLU1, ZNF582, ZNF30, ZNF45, METTL3, GALNT10, DDX5, KLRA1P, C5orf24, PLK2, ZNF300, EIF4ENIF1, NARS1, TOR1B, BBS7, IL18BP, METTL4, ASPHD2, GTF2H2C_2, PIAS3, PAQR3, WRN, USPL1, CD58,
CRY1, MEST, AFAP1, ZNF649, LUZP1, CDKN2B, TMEM267, SMC5, PRPS1P2, ENC1, OCRL, ABRAXAS2, TUFT1, HNRNPDL, CTXN1, GNB3, RRN3, AP4B1, IFFO2, ZBTB5, TRMT13, G3BP2, ZNF134, ACTR2, CYP2R1,
AJUBA, DUSP8, MTHFD1L, CNN3, DYNC1I2, NEU3, CD101, ZSCAN21, B3GAT2, THBS3, MED14, DDTL, CHUK, FCF1P2, ZKSCAN8P1, FZD6, POLG2, CAP2, NFYA, RP11-2C24.9, PAFAH1B1, ASB16, RAB28P5, STK38, H2BW2,
RWDD3, KIF2A, ZNF597, ZBTB18, BMP1, MTF2, CCNJ, MFAP3, CBL, ZNF24, PTGFRN, LOXL1, XPNPEP1, PEX11B, TIGD7, ANKRD49, EXD2, SUN1, CTNNA1, KRT80, AKIRIN1, LIG4, RP3-468K18.6, AC011290.5, MYSM1,
RPN2, ALDH1B1, ASNS, MAPK11, DND1, SMIM13, NAF1, GLUD1P3, EIF4G2, PON2, DGKD, SLC37A3, HMG20A, SYN1, SRSF11, SMARCA1, PLEKHG2, TES, CCN1, ZRANB2, WDCP, IPPK, ZNF852, AL022067.1, ZBED5,
CRYGS, TPM1, SMARCD1, WDR82, UBFD1, NFXL1, MATCAP1, CACNA2D2, PARVA, TGFB2, SPARC, FAM219B, ZCCHC18, OSBPL7, ROR1, MARCHF6, PHTF2, ZNF711, ELOCP19, ENTPD4, PRMT9, PKNOX2, UBXN4, EOGT, ZNF248,
RANBP17, DAAM1, ELMO2, NSUN2, TRAM1L1, BTAF1, ZNF778, CCDC47, CELSR2, CPSF6, MAGED2, LMAN2L, ZBTB26, AREL1, PPP1R8, L3HYPDH, PLCH2, IST1, PAXBP1, HPX, DLG1, NOMO1, NRBP2, E2F3, YTHDC2,
MICAL2, FAM91A1, ZNF671, FAR1, CCDC183, SEC24B, SPIN3, RC3H2, GORAB, PLAC8L1, ZNF189, U2SURP, MCU, ZNF614, B3GALNT1, ZNF287, IREB2, ZNF749, ATXN1L, RNF19A, VCAN, NREP, RABGGTB, PFN1P6, PPP2CB,
GCSAM, KMT5B, BTBD3, PTP4A1, RIMKLB, MATN3, CCN2, KHDC4, ZNF569, ATAD1, CDC16, ZBTB49, ZNF860, NCKAP5L, HERPUD1, MPP3, COG3, PEAR1, STK38L, SORT1, PPP2R5B, CH17-258A22.4, AC024937.6, ITGAV, RP11-490K7.4
